Phenotype: increased phosphatase activity
Species: Schizosaccharomyces pombe
Database: PomBase single-locus phenotype annotations
Description: A molecular function phenotype in which the observed rate of a phosphatase activity is increased.
Identifier: FYPO:0004415
Parent terms: is a abnormal phosphatase activity
Child terms with annotated genes: increased phosphatase activity during cellular response to phosphate starvation (2); increased phosphatase activity during cellular response to adenine starvation (4)

Genes whose perturbation gives this phenotype (5):
- duf89 (cobalt/nickel-dependent phosphatase): duf89delta (deletion, Substance quantification) PMID:21169418
- csk1 (cyclin-dependent kinase-activating kinase Csk1): csk1delta (deletion, Substance quantification) PMID:21169418
- nc-pho1 (ncRNA): nc-pho1(pro2delta-6--240) (partial_nucleotide_deletion, Not assayed or wild type, Enzyme assay data) PMID:24493644
- ado1 (adenosine kinase): ado1delta (deletion, Substance quantification) PMID:21169418
- aps1 (diadenosine 5',5'''-p1,p6-hexaphosphate hydrolase Aps1): aps1delta (deletion, Substance quantification) PMID:21169418

Further genes annotated to more specific terms (2):
- ryh1 (Rab family GTPase Ryh1)
- SPOM_SPBC713.07C (polyphosphatase)
